Set: SMN complex (human)
Species: Homo sapiens
Database: Enrichr library CORUM
Set type: subunits of a protein complex or assembly
Resource: http://mips.helmholtz-muenchen.de/genre/proj/corum/

Genes (16):
- GEMIN6 (gem nuclear organelle associated protein 6)
- LOC100129492 (small nuclear ribonucleoprotein Sm D1 pseudogene)
- SNRPE (small nuclear ribonucleoprotein polypeptide E)
- LOC100130932
- DDX20 (DEAD-box helicase 20)
- SMN1 (survival of motor neuron 1, telomeric)
- GEMIN2 (gem nuclear organelle associated protein 2)
- GEMIN8 (gem nuclear organelle associated protein 8)
- GEMIN5 (gem nuclear organelle associated protein 5)
- SNRPD2 (small nuclear ribonucleoprotein D2 polypeptide)
- STRAP (serine/threonine kinase receptor associated protein)
- GEMIN7 (gem nuclear organelle associated protein 7)
- GEMIN4 (gem nuclear organelle associated protein 4)
- SNRPD3 (small nuclear ribonucleoprotein D3 polypeptide)
- SNRPF (small nuclear ribonucleoprotein polypeptide F)
- SNRPB (small nuclear ribonucleoprotein polypeptides B and B1)
